Organism: Dictyostelium discoideum
Source: Gene Ontology annotations
Aspect: biological process
Evidence codes: IDA direct assay

Genes annotated directly (1):
- DDB_G0274805 (SH3 domain-containing protein): involved in, IDA PMID:24463811

Further genes annotated to more specific terms (30):
cnxA, corA, crtA, ctxA, DAip1, Dd5P4, DDB_G0269934, DDB_G0271730, DDB_G0278793, DDB_G0279183, forB, forG, fttB, grlL, lmpA, lmpB, lmpC, myoD, myoE, myoF, myoK, sepA, sibA, sibB, sibC,
sibD, talA, tstD, vasP, vatM

GO term: membrane invagination
The infolding of a membrane.
Identifier: GO:0010324
Parent terms: is a membrane organization
Child terms with annotated genes: plasma membrane invagination (30)
